hypomyelinating leukoencephalopathy
Caenorhabditis elegans, Alliance of Genome Resources disease annotations

An autosomal dominant cerebellar ataxia that is characterized by nystagmus, spasticity, and a distinct pattern of MRI abnormalities.

Identifier: DOID:0050987
Parent terms: is a autosomal dominant cerebellar ataxia; is a Leukoencephalopathies
Evidence codes: IEA electronic annotation

Associated genes (2):
- kars-1 (Lysine--tRNA ligase): implicated via orthology, IEA based on KRS1 (Sce)
- vps-11 (Vacuolar protein sorting-associated protein 11 homolog): implicated via orthology, IEA based on vps11 (Dre)
